microRNA set: spermatogenesis
Species: Mus musculus
Database: miEAA, miRPathDB GO Biological process mature

microRNAs (1):
mmu-miR-503-5p
